Set: MP:0003360 abnormal depression-related behavior
Species: Mus musculus
Database: Enrichr library MGI Mammalian Phenotype 2017
Set type: genes associated with a phenotype

Genes (30):
- Fosb (Fos B proto-oncogene, AP-1 transcription factor subunit)
- Hcn2 (hyperpolarization-activated, cyclic nucleotide-gated K+ 2)
- Ptgfrn (prostaglandin F2 receptor negative regulator)
- Ptprg (protein tyrosine phosphatase receptor type G)
- Gabrd (gamma-aminobutyric acid (GABA) A receptor, subunit delta)
- Sppl3 (signal peptide peptidase 3)
- Gabbr2 (gamma-aminobutyric acid type B receptor subunit 2)
- Fzd3 (frizzled class receptor 3)
- Ube3a (ubiquitin protein ligase E3A)
- Dolk (dolichol kinase)
- Fkbp5 (FK506 binding protein 5)
- Morc1 (microrchidia 1)
- Ifngr1 (interferon gamma receptor 1)
- Usp46 (ubiquitin specific peptidase 46)
- Asah1 (N-acylsphingosine amidohydrolase 1)
- Adcy7 (adenylate cyclase 7)
- Fam3d (FAM3 metabolism regulating signaling molecule D)
- Pex5l (peroxisomal biogenesis factor 5-like)
- Grin2a (glutamate receptor, ionotropic, NMDA2A (epsilon 1))
- Stx1a (syntaxin 1A (brain))
- Hprt1 (hypoxanthine phosphoribosyltransferase 1)
- Smpd1 (sphingomyelin phosphodiesterase 1, acid lysosomal)
- Kcnh1 (potassium voltage-gated channel, subfamily H (eag-related), member 1)
- Hcn1 (hyperpolarization activated cyclic nucleotide gated potassium channel 1)
- Maoa (monoamine oxidase A)
- Dusp1 (dual specificity phosphatase 1)
- S100a10 (S100 calcium binding protein A10 (calpactin))
- Hcrtr1 (hypocretin (orexin) receptor 1)
- Cnr1 (cannabinoid receptor 1)
- Hcrtr2 (hypocretin (orexin) receptor 2)
